Organism: Homo sapiens
Source: Harmonizome dataset PFOCR Pathway Figure Associations 2024
Set type: pathway
Association: protein-pathway associations extracted from figures in published literature
Measurement: association by literature curation

Genes (7):
- FRK (fyn related Src family tyrosine kinase)
- FRS2 (fibroblast growth factor receptor substrate 2)
- GRB2 (growth factor receptor bound protein 2)
- GSK3B (glycogen synthase kinase 3 beta)
- MTOR (mechanistic target of rapamycin kinase)
- SHB (SH2 domain containing adaptor protein B)
- SRC (SRC proto-oncogene, non-receptor tyrosine kinase)

Gene list: PMC11173095__F3
VEGF signaling pathway (Pathway Figure Optical Character Recognition, )
Study: PMC11173095
Link: https://pfocr.wikipathways.org/figures/PMC11173095__F3.html
